# PMC7553275-ppat.1008851.s008.xlsx-UP Ehec Genes overlap-Unique To Duodenum

Organism: Homo sapiens
Source: Enrichr library Rummagene signatures
Set type: gene sets mined from supplementary tables of open-access papers
Resource: https://rummagene.com/

Labelled up (297):
FBXL12, IBTK, NKTR, AMY1A, AKAP17A, ODC1, PDE4D, BDKRB1, MYL6B, EIF4A1, AMY2A, ABHD3, TMEM234, ATG9B, FADS1, SLC6A7, AKAP17BP, ARHGAP27, SLC25A29, MX1, SRSF3, BTN2A3P, PLCXD1, PLEKHG3, PBX4,
CXCR4, SARNP, PCBP1, CCNL2, RBCK1, PIAS1, SLC19A2, CYP2C18, GCKR, CDC42SE1, ELOVL1, CDKN1C, MYCL, PROSER2, BCOR, LMOD1, MUC4, SLC44A4, DNAJB6, TPM2, CLASRP, ZMYM2, SLC2A6, COL7A1, RAB32,
MT-CYB, ALS2CL, STRIP2, ACTG1, ADCY4, PSG7, ARID3B, NTN5, LPIN1, DDX47, PLEKHH2, DUOX2, NFKBID, ANKRD37, TANC1, SUPT20H, CKB, CAPN8, CEACAM6, LSMEM1, LOXL4, PNN, FER1L6, TRIB3, CALCOCO1,
SLC17A9, MUC3B, ENO2, UGT1A8, RBM5, VCL, EPS8L1, DPCD, PSAPL1, CEACAM1, PLA2G3, MT-CO2, HSD17B7, TRAF6, RNF223, CLN3, CCDC9, TAF1D, FAM219A, IL20, FSTL3, MAP1LC3A, BCKDHB, TBX3, ATG16L2,
PARP8, UBAP2L, UGT1A9, ZMYM6, SETD5, STYK1, PRXL2C, WSB1, SRRM2, SLCO2A1, IZUMO4, ARHGAP21, HMGCR, PSG6, ADPRM, GCSAM, PRKCG, RHAG, CCDC146, SLC37A1, UBOX5, KMT5C, CDK2AP2, DDAH2, TAF9B,
COX6B2, ATF2, LMNTD2, SGSH, RHCG, RBM14, FBXL2, CYP2C19, UBC, CDH24, AKAP8L, ERLN, UGT1A10, MST1L, HSPG2, CEACAM5, UBXN11, CGN, CORO1A, TRAFD1, MNMIP1, MEF2C, IGFBP3, FSTL1, FOXN2,
RSRC2, YBX2, ONECUT2, GNA15, DENND3, EPHA2, MIDEAS, PCGF1, ZBTB1, MSH5, RBM6, ELF3, SNCG, NPEPPS, BNIP3, RAP1GAP, GCC2, MYCLP1, AMY1C, GABBR1, FDFT1, FLNA, CAPN12, PSG3, BTN2A1,
B3GNT5, PITX1, ABCC5, MYO15B, ACSL3, CACNB1, MT-CO3, SLFN13, KIFC2, USP6, PPP1R18, COL9A2, LENG8, FADS3, NFKBIZ, MTMR11, SEMA4B, BTN2A2, FTSJ1, GRHL1, IKZF2, AMY1B, XRCC3, HNRNPA3, RBM14-RBM4,
MST1, SGSM3, INPP1, KLF4, TRIM25, OASL, PTBP2, PSG1, SERPINE2, SLFN11, MBD6, NLGN2, ANO9, EPS8L3, GTPBP2, MATR3, MT-ND4, FOSB, RBP3, TTLL3, DNM1, LYPD5, GTF2A2, CYP2C9, UGT1A7,
CPNE7, RALGDS, FGD2, SREBF1, MX2, AMY2B, TMEM120B, WTAP, TBC1D10A, PSG9, TNNT1, POU2F3, ATAD2B, DHRS9, HES5, PHF1, FNBP4, CLDN4, GGT7, AKAP12, GDA, UBAP2, ANGPTL8, EPOR, SHISA4,
AURKC, GOLGA7B, USP32, KDM7A, EZH2, PSG8, NRBP2, CARD10, MVD, GPCPD1, ZNF394, CYP2B6, DDX39B, SLC36A4, ATXN2L, SMIM35, SLC6A19, ZNF292, TMEM135, CEACAM7, GIPR, RNF224, RGL3, BCO1, MYO1B,
HNRNPL, MUC3A, CENPT, H2BC18, KDM6B, PPARG, OMG, SULT2B1, PSG4, NAA25, NDUFA13, SRGAP1, NUAK2, TERT, TCERG1, ADAMTS15, HCN3, LSAMP, ZSWIM6, PNPLA3, NR1D1, FA2H

Study: PMC7553275
